Organism: Homo sapiens
Source: Harmonizome dataset GeneRIF Biological Term Annotations
Set type: biological term
Association: gene-biological term associations from literature-supported statements describing functions of genes
Measurement: association by literature curation

Genes (19):
- GABRA2 (gamma-aminobutyric acid type A receptor subunit alpha2)
- KCNJ6 (potassium inwardly rectifying channel subfamily J member 6)
- COMT (catechol-O-methyltransferase)
- AVP (arginine vasopressin)
- IL6 (interleukin 6)
- AMY1A (amylase alpha 1A)
- ICAM1 (intercellular adhesion molecule 1)
- NR3C1 (nuclear receptor subfamily 3 group C member 1)
- SLC6A4 (solute carrier family 6 member 4)
- BDNF (brain derived neurotrophic factor)
- NPY (neuropeptide Y)
- FKBP5 (FKBP prolyl isomerase 5)
- NR3C2 (nuclear receptor subfamily 3 group C member 2)
- IL1RN (interleukin 1 receptor antagonist)
- HSPD1 (heat shock protein family D (Hsp60) member 1)
- MAOA (monoamine oxidase A)
- CRHR1 (corticotropin releasing hormone receptor 1)
- ATF2 (activating transcription factor 2)
- APOE (apolipoprotein E)

Gene set: psychosocial
